Relations of Homo sapiens FAM118A in curated interaction databases, through Pathway Commons

FAM118A interacts with AIDA (IntAct/BioGRID) [PMID 25416956, 32296183]; ATOX1 (IntAct/BioGRID) [PMID 25416956, 32296183]; BAG3 (BioGRID) [PMID 23824909]; CDC37 (IntAct/BioGRID) [PMID 32296183]; DCDC2 (IntAct/BioGRID) [PMID 32296183]; FAM118B (IntAct/BioGRID) [PMID 25416956, 32296183]; GLRX3 (IntAct/BioGRID) [PMID 25416956]; LNX1 (IntAct/BioGRID) [PMID 25416956, 29892012]; MOB1A (IntAct/BioGRID) [PMID 25416956]; MOB3C (IntAct/BioGRID) [PMID 25416956, 29892012]; RNF4 (IntAct/BioGRID) [PMID 32296183]; SDCBP (IntAct/BioGRID) [PMID 25416956]; TNFSF13B (IntAct/BioGRID) [PMID 26186194, 28514442, 33961781]; TYROBP (BioGRID) [PMID 33961781]; UBE2I (BioGRID) [PMID 32296183]; WDR4 (IntAct/BioGRID) [PMID 25416956, 31515488, 32296183]; ZNF451 (IntAct/BioGRID) [PMID 21516116].